Organism: Gallus gallus
Source: Gene Ontology annotations
Aspect: biological process
Evidence codes: IEA electronic annotation

Genes annotated directly (1):
- AKR1A1 (aldo-keto reductase family 1 member A1): involved in, IEA

GO term: daunorubicin metabolic process
The chemical reactions and pathways involving daunorubicin, a chemotherapeutic of the anthracycline family that is given as a treatment for some types of cancer.
Identifier: GO:0044597
Parent terms: is a glycoside metabolic process; is a polyketide metabolic process; is a ketone metabolic process
